GO term: intracellular signal transduction
Species: Candidozyma auris
Database: Gene Ontology annotations
Description: The process in which a signal is passed on to downstream components within the cell, which become activated themselves to further propagate the signal and finally trigger a change in the function or state of the cell.
Identifier: GO:0035556
Parent terms: is a signal transduction
Child terms with annotated genes: cell cycle checkpoint signaling (30); phosphorelay signal transduction system (14); ER-nucleus signaling pathway (9); endoplasmic reticulum unfolded protein response (5); stress-activated protein kinase signaling cascade (2); TOR signaling (9); signal transduction in response to DNA damage (16); RAM/MOR signaling (4); intracellular signaling cassette (73)
Aspect: biological process
Evidence codes: IEA electronic annotation

Genes annotated directly: acts upstream of or within, IEA (18):
- B9J08_000510
- B9J08_003873
- B9J08_003424
- B9J08_003893
- CJI97_004577
- CJI97_004693
- CJI97_004986
- B9J08_000056
- CJI97_004912
- CJI97_000511
- B9J08_004902
- B9J08_003281
- CJI97_000062
- CJI97_000289
- B9J08_000729
- CJI97_004369
- CJI97_003945
- CJI97_004128

Further genes annotated to more specific terms (139):
B9J08_000060, B9J08_000074, B9J08_000109, B9J08_000235, B9J08_000269, B9J08_000353, B9J08_000404, B9J08_000412, B9J08_000432, B9J08_000473, B9J08_000480, B9J08_000549, B9J08_000580, B9J08_000722, B9J08_000726, B9J08_000822, B9J08_001001, B9J08_001075, B9J08_001117, B9J08_001138, B9J08_001300, B9J08_001348, B9J08_001611, B9J08_001647, B9J08_001703,
B9J08_001800, B9J08_001824, B9J08_001868, B9J08_001959, B9J08_002060, B9J08_002083, B9J08_002150, B9J08_002322, B9J08_002487, B9J08_002497, B9J08_002701, B9J08_002736, B9J08_002749, B9J08_002819, B9J08_002829, B9J08_003077, B9J08_003241, B9J08_003361, B9J08_003430, B9J08_003589, B9J08_003599, B9J08_003624, B9J08_003700, B9J08_003732, B9J08_003868,
B9J08_003878, B9J08_003922, B9J08_003937, B9J08_004166, B9J08_004227, B9J08_004262, B9J08_004369, B9J08_004578, B9J08_004596, B9J08_004729, B9J08_004757, B9J08_004762, B9J08_004954, B9J08_004955, B9J08_005009, B9J08_005013, B9J08_005030, B9J08_005083, B9J08_005102, B9J08_005114, B9J08_005136, B9J08_005144, B9J08_005216, B9J08_005249, B9J08_005411,
B9J08_005412, B9J08_005418, B9J08_005447, B9J08_005450, B9J08_005458, CDC25, CJI97_000066, CJI97_000087, CJI97_000103, CJI97_000189, CJI97_000270, CJI97_000288, CJI97_000335, CJI97_000412, CJI97_000582, CJI97_000723, CJI97_000979, CJI97_001021, CJI97_001217, CJI97_001305, CJI97_001429, CJI97_001489, CJI97_001504, CJI97_001560, CJI97_001631,
CJI97_001819, CJI97_002048, CJI97_002144, CJI97_002201, CJI97_002279, CJI97_002365, CJI97_002661, CJI97_003040, CJI97_003175, CJI97_003337, CJI97_003356, CJI97_003380, CJI97_003402, CJI97_003436, CJI97_003505, CJI97_003520, CJI97_003672, CJI97_003742, CJI97_003775, CJI97_003961, CJI97_004037, CJI97_004292, CJI97_004409, CJI97_004722, CJI97_004871,
CJI97_004928, CJI97_005019, CJI97_005039, CJI97_005114, CJI97_005198, CJI97_005533, CNA1, CNB1, CYR1, IRA2, MEC1, MEC3, RAS1, TAO3
